# ZIC4 (Zic family zinc finger 4)

Organism: Homo sapiens
Source: ChEA3 tissue library, skin
Content: genes co-expressed with the factor in samples of this tissue

Co-expressed genes (300):
MBLAC1, PRSS29P, SERPINA11, COX4I2, RP11-622C24.1, MAGEB6, GOLGA8Q, CCDC87, RP11-758I14.2, TEX14BP, PGA4, DGKZP1, USP17L16P, RP11-397G17.1, ADGRF5P2, ISM2, CDK2AP2P2, OR2AG2, USP17L2, LCNL1, CICP17, CDC14C, CT476828.21, CT476828.5, NPAP1P7,
PTBP1P, RP11-452D2.2, CICP8, TUBA5P, USP17L11, NXPH3, RP11-598O8.1, DUX4L52, SBK3, RTP1, OR2M5, CTRB1, MUC12, CHRD, RP3-465N24.5, MARK2P14, RP11-478C6.1, AC026150.6, CH507-9B2.2, ATP6V1G1P2, CELA1, RP1-13D10.2, PGBD4P1, REG3A, RP11-8L8.1,
RP11-147B8.4, RP11-1379J22.7, CTB-60E11.11, FEM1AP4, RPS29P26, TSPY11P, SLC29A4P2, TTTY25P, FKBP4P8, RP1-202I21.3, RP11-203M5.6, USP17L10, MTCO1P52, RP11-632K21.6, OR4A13P, IL31, RP11-775E10.1, RP11-399L7.3, RP11-131M6.3, RP11-627K11.5, RP11-88L20.1, AC006335.6, CLUHP1, CD177P1, RBMY2XP,
ARAFP1, FAM90A24, LL22NC03-23C6.15, VENTXP7, RP5-1014O16.1, ASB10, RP5-1014O16.9, MTCO2P32, RPS12P10, TSPY1, CICP24, SIGLEC28P, OR5G1P, SLC25A20P1, AC016696.1, COX6B1P2, RP11-81A1.8, AC005626.3, CTD-2358C21.2, RP11-393N21.1, UBQLN1P1, HBBP1, CTA-369K23.1, AC079325.6, TSPY13P,
RP11-529A4.12, RP4-630C24.1, KLF2P3, PROP1, WFDC9, IGHD3-16, TNP2, CTC-369M3.1, RP11-597A11.3, AC026369.1, REG1A, AF146191.8, ENPP7P9, IGHV1OR16-1, OR2T7, RP11-232A1.2, MYH6, SPAG11A, RP11-688D15.2, RP11-747H12.1, OPN1LW, C7orf33, OR2A12, TBATA, OR10D5P,
OR8I1P, CTC-422A18.1, MTCO1P30, AP005242.1, TRPC6P1, CEACAM20, SETP5, YBX1P5, RP5-1025A1.2, PABPC1P8, MEP1AP4, ABHD17AP8, CAPNS1P1, RP11-386M24.5, RPL6P5, FOXI2, OR5B2, CLUHP5, RP11-548K12.5, RP11-432M8.5, RP11-432M8.21, PRR23D1, RP11-294C11.7, CH507-254M2.6, PHB1P20,
LL22NC03-84E4.13, PRR23D2, PIP5K1B, WASF1P1, IGHVIV-44-1, GP9, NXPE2P1, RP3-406A7.1, RP11-146P2.1, MESP1, IRF5P1, SAGE4P, SIGLECL1, OR5J1P, CDY7P, MRPS16P2, RP11-432M8.4, RP11-97I14.1, ATP5F1AP4, NDUFA3P6, OR1P1, OR7E93P, RP11-1315F8.2, AC017028.1, RP11-670N15.2,
RP1-298M8.1, PPP1R10P1, RP11-1236K1.8, OR5T2, AP000889.1, TRPC7, GPR139, IGHV3-76, IGKV2-23, NBPF21P, RP11-361M10.3, AC136616.3, FGF21, NANOS2, OR13A1, AC018865.5, SRMP1, KRT125P, RP11-812E19.12, MOXD2P, TRBV15, MTND4P2, MMP26, IMMP1LP3, RNASEH1P1,
GRPEL2P3, ZNF847P, CTD-2267D19.7, TSPY8, CACNG3, OR10C1, RP11-438O11.1, DUX4L16, CBLN2, RP11-321E2.6, RHO, RP11-960H2.1, RP11-504E21.1, CDY2B, TLR9, VN1R32P, IGKV2D-14, RP11-14I2.2, OR2L9P, RP11-12A20.8, KRT18P16, OR2AE1, RP3-369A17.2, OR8D4, ANHX,
CRIPTOP5, CEACAMP5, TKTL2, SALL1P1, RP11-419N10.5, C20orf173, OR3B1P, IGKV1D-37, CTD-2557P19.4, OR8K2P, HTR3C, GLDCP1, RP11-40B20.1, OR5AN2P, CTC-260E6.7, SPANXN1, Z95704.3, SIX6, FLRT1, AC079780.3, RP11-441G8.1, OR6Y1, ACSBG2, RP11-472G23.3, GPR152,
MC3R, RP11-216M21.1, RBMY1A1, MUC2, CIB3, MRPS31P1, RP11-429O2.1, GABRB2, AC117947.1, AC243790.1, SHC2, OR56A4, RP11-310K10.1, CACNG2, OR52Y1P, RP11-665E10.1, ARHGAP23P1, REG3G, AC018712.2, ARF1P1, IFNWP9, CA5AP1, IL25, RP11-73B2.3, FAM27E4,
AC109344.1, DMP1, ZNRF2P2, RP11-92C4.4, RP11-293F5.8, RP11-91K8.4, ZDHHC8, HEATR9, CKS1BP5, ANKRD60, RP11-1100L3.4, RP11-45H22.1, OR5AP2, HTR6, RP11-552J9.13, AC114755.3, TUBB7P, OR7E96P, LINGO4, ITIH1, AC008746.9, MFRP, BEND3P2, OPALIN, OR13Z1P
